WWC3 (Homo sapiens): relations recorded in curated interaction databases

WWC3 interacts with APP (BioGRID) [PMID 21832049]; ATG16L1 (BioGRID) [PMID 37689310]; CDK5RAP3 (IntAct) [PMID 17353931]; CIP2A (BioGRID) [PMID 34145035]; DLC1 (BioGRID) [PMID 24682284]; ESR2 (BioGRID) [PMID 29509190]; EZH2 (BioGRID) [PMID 36517590]; FTSJ1 (IntAct) [PMID 17353931]; LATS1 (BioGRID) [PMID 24682284, 33837178]; LATS2 (BioGRID) [PMID 24682284]; PDLIM7 (IntAct) [PMID 28514442]; PHLDA3 (IntAct) [PMID 17353931]; PINX1 (IntAct) [PMID 17353931]; PRKCA (BioGRID) [PMID 24682284]; PTPN14 (IntAct) [PMID 28514442]; SMNDC1 (IntAct) [PMID 17353931]; TNIK (IntAct) [PMID 31413325]; TRIM67 (BioGRID) [PMID 36215168]; VIRMA (BioGRID) [PMID 29507755]; WBP2 (BioGRID) [PMID 33837178]; WWC1 (BioGRID) [PMID 24682284]; WWC2 (BioGRID) [PMID 24682284]; YAP1 (BioGRID) [PMID 25796446, 27684187].